Organism: Xenopus laevis
Source: Alliance of Genome Resources disease annotations
Evidence codes: IEA electronic annotation

Associated genes (2):
- casp10.L (caspase 10 L homeolog): implicated via orthology, IEA based on CASP10 (Hsa)
- casp10.S (caspase 10 S homeolog): implicated via orthology, IEA based on CASP10 (Hsa)

Disease: autoimmune lymphoproliferative syndrome type 2A
An autoimmune lymphoproliferative syndrome that has material basis in mutation in the CASP10 gene.
Identifier: DOID:0110115
Synonyms: ALPS2; ALPS2A; autoimmune lymphoproliferative syndrome type II; autoimmune lymphoproliferative syndrome type IIA
Parent terms: is a autosomal dominant disease; is a autoimmune lymphoproliferative syndrome
